# response to mitochondrial depolarisation (GO:0098780)

Organism: Homo sapiens
Source: miEAA, GO Annotations indirect mature

microRNAs (113):
hsa-miR-100-5p hsa-miR-103a-3p hsa-miR-106b-5p hsa-miR-107 hsa-miR-1231 hsa-miR-124-5p hsa-miR-1252-3p hsa-miR-129-5p hsa-miR-1299 hsa-miR-1304-3p hsa-miR-1307-3p hsa-miR-1343-3p hsa-miR-146a-5p hsa-miR-146b-5p hsa-miR-152-3p hsa-miR-15a-5p hsa-miR-15b-5p hsa-miR-16-5p hsa-miR-17-5p hsa-miR-186-5p hsa-miR-195-5p hsa-miR-199a-5p hsa-miR-19a-3p hsa-miR-19b-3p hsa-miR-208a-3p
hsa-miR-208b-3p hsa-miR-20a-5p hsa-miR-20b-5p hsa-miR-216a-5p hsa-miR-216b-5p hsa-miR-218-5p hsa-miR-221-3p hsa-miR-2278 hsa-miR-23a-5p hsa-miR-23b-5p hsa-miR-24-3p hsa-miR-30a-3p hsa-miR-30a-5p hsa-miR-30b-3p hsa-miR-30b-5p hsa-miR-30c-5p hsa-miR-30d-5p hsa-miR-30e-5p hsa-miR-3163 hsa-miR-3202 hsa-miR-331-3p hsa-miR-335-5p hsa-miR-339-5p hsa-miR-34a-5p hsa-miR-3689d
hsa-miR-376b-3p hsa-miR-3925-5p hsa-miR-3928-5p hsa-miR-3929 hsa-miR-3978 hsa-miR-423-5p hsa-miR-424-5p hsa-miR-4272 hsa-miR-4468 hsa-miR-4478 hsa-miR-4533 hsa-miR-4638-5p hsa-miR-4712-3p hsa-miR-4772-3p hsa-miR-4783-3p hsa-miR-484 hsa-miR-485-5p hsa-miR-497-5p hsa-miR-498-5p hsa-miR-5001-3p hsa-miR-5087 hsa-miR-5093 hsa-miR-519d-3p hsa-miR-545-3p hsa-miR-548e-5p
hsa-miR-548p hsa-miR-555 hsa-miR-571 hsa-miR-6082 hsa-miR-6128 hsa-miR-6134 hsa-miR-646 hsa-miR-6501-3p hsa-miR-6515-5p hsa-miR-671-3p hsa-miR-6741-3p hsa-miR-6758-5p hsa-miR-6776-5p hsa-miR-6778-3p hsa-miR-6783-3p hsa-miR-6791-3p hsa-miR-6796-3p hsa-miR-6806-3p hsa-miR-6829-3p hsa-miR-6836-3p hsa-miR-6838-5p hsa-miR-6851-5p hsa-miR-6856-5p hsa-miR-6861-5p hsa-miR-6881-5p
hsa-miR-6884-5p hsa-miR-6890-3p hsa-miR-7-5p hsa-miR-7153-5p hsa-miR-7161-3p hsa-miR-759 hsa-miR-8069 hsa-miR-8075 hsa-miR-875-3p hsa-miR-877-5p hsa-miR-9-5p hsa-miR-93-5p hsa-miR-935
